Organism: Homo sapiens
Source: miEAA, GO Annotations indirect mature

microRNAs (150):
- hsa-miR-425-5p
- hsa-miR-19a-3p
- hsa-miR-7157-5p
- hsa-miR-548as-3p
- hsa-miR-92a-1-5p
- hsa-miR-21-3p
- hsa-miR-181a-5p
- hsa-miR-301a-5p
- hsa-miR-1287-5p
- hsa-miR-3201
- hsa-miR-494-5p
- hsa-miR-152-3p
- hsa-miR-7856-5p
- hsa-miR-4272
- hsa-miR-520d-5p
- hsa-miR-155-3p
- hsa-miR-505-5p
- hsa-miR-376a-5p
- hsa-miR-584-3p
- hsa-miR-107
- hsa-miR-26a-1-3p
- hsa-miR-130a-3p
- hsa-miR-377-3p
- hsa-miR-3144-3p
- hsa-miR-548z
- hsa-miR-200c-5p
- hsa-miR-4791
- hsa-miR-19b-3p
- hsa-miR-429
- hsa-miR-130b-3p
- hsa-miR-24-3p
- hsa-miR-105-5p
- hsa-miR-93-5p
- hsa-miR-548bb-3p
- hsa-miR-26b-5p
- hsa-miR-301b-3p
- hsa-miR-486-5p
- hsa-miR-3658
- hsa-miR-30e-3p
- hsa-miR-494-3p
- hsa-miR-30c-2-3p
- hsa-miR-32-5p
- hsa-let-7e-5p
- hsa-miR-8485
- hsa-miR-155-5p
- hsa-miR-3671
- hsa-miR-144-3p
- hsa-miR-4505
- hsa-miR-4430
- hsa-miR-141-3p
- hsa-miR-6512-5p
- hsa-miR-638
- hsa-miR-5000-5p
- hsa-miR-519d-3p
- hsa-miR-382-5p
- hsa-miR-29c-3p
- hsa-miR-16-5p
- hsa-miR-548ac
- hsa-miR-744-3p
- hsa-miR-889-5p
- hsa-miR-221-3p
- hsa-miR-4328
- hsa-miR-182-5p
- hsa-miR-301a-3p
- hsa-miR-3652
- hsa-miR-216b-3p
- hsa-miR-21-5p
- hsa-miR-128-3p
- hsa-miR-1179
- hsa-miR-6826-5p
- hsa-miR-4291
- hsa-miR-10a-5p
- hsa-miR-20a-5p
- hsa-miR-548av-3p
- hsa-miR-10b-5p
- hsa-miR-4267
- hsa-miR-492
- hsa-miR-106b-3p
- hsa-miR-26a-5p
- hsa-miR-6842-3p
- hsa-miR-23b-3p
- hsa-miR-320a-3p
- hsa-miR-181c-5p
- hsa-miR-20b-5p
- hsa-miR-29b-3p
- hsa-miR-106a-5p
- hsa-miR-519c-3p
- hsa-miR-331-3p
- hsa-miR-302a-3p
- hsa-miR-3614-3p
- hsa-miR-103a-3p
- hsa-miR-193a-3p
- hsa-miR-181b-5p
- hsa-miR-190b-5p
- hsa-miR-142-5p
- hsa-miR-214-3p
- hsa-miR-524-5p
- hsa-miR-4653-3p
- hsa-miR-200a-5p
- hsa-miR-200a-3p
- hsa-miR-17-5p
- hsa-miR-4277
- hsa-miR-34a-3p
- hsa-miR-26a-2-3p
- hsa-miR-6074
- hsa-miR-92a-3p
- hsa-miR-6512-3p
- hsa-miR-18b-5p
- hsa-miR-423-5p
- hsa-miR-543
- hsa-miR-3180-5p
- hsa-miR-1-3p
- hsa-miR-7853-5p
- hsa-miR-22-3p
- hsa-miR-5787
- hsa-miR-29a-3p
- hsa-miR-193b-3p
- hsa-miR-548h-3p
- hsa-miR-217-5p
- hsa-miR-335-5p
- hsa-miR-370-5p
- hsa-miR-590-5p
- hsa-miR-106b-5p
- hsa-miR-20a-3p
- hsa-miR-18a-5p
- hsa-miR-124-3p
- hsa-miR-23a-3p
- hsa-miR-130a-5p
- hsa-miR-222-3p
- hsa-miR-153-3p
- hsa-miR-205-5p
- hsa-miR-652-5p
- hsa-miR-519a-3p
- hsa-miR-216a-5p
- hsa-miR-4310
- hsa-miR-92b-3p
- hsa-miR-6720-5p
- hsa-miR-603
- hsa-miR-518c-3p
- hsa-miR-1250-3p
- hsa-miR-17-3p
- hsa-miR-607
- hsa-miR-106a-3p
- hsa-miR-200c-3p
- hsa-miR-613
- hsa-miR-548d-3p
- hsa-miR-25-3p
- hsa-miR-30a-3p
- hsa-miR-718
- hsa-miR-29a-5p

microRNA set: positive regulation of TRAIL-activated apoptotic signaling pathway (GO:1903984)
